Organism: Homo sapiens
Source: Human Phenotype Ontology gene annotations

Genes with this phenotype in their diseases (3):
- APRT (adenine phosphoribosyltransferase): Adenine phosphoribosyltransferase deficiency (ORPHA:976, occasional)
- HLA-DQB1 (major histocompatibility complex, class II, DQ beta 1): multiple sclerosis (OMIM:126200)
- HLA-DRB1 (major histocompatibility complex, class II, DR beta 1): multiple sclerosis (OMIM:126200)

Phenotype: Urinary hesitancy
Difficulty in beginning the process of urination.
Identifier: HP:0000019
Synonyms: Difficulty with flow
Parent terms: is a Functional abnormality of the bladder
